Organism: Mus musculus
Source: miEAA, miRTarBase mature

microRNAs (6):
- mmu-miR-101a-3p
- mmu-miR-101b-3p
- mmu-miR-124-3p
- mmu-miR-24-3p
- mmu-miR-3106-5p
- mmu-miR-677-5p

microRNA set: B3gnt5
